# KPRP

Organism: Homo sapiens
Source: Enrichr library BioPlex 2017
Set type: proteins that physically interact with the named protein or belong to its complex
Resource: http://bioplex.hms.harvard.edu/

Genes (15):
B3GALNT1, CCDC51, CIDEA, EHF, FCF1, GDF5, GPANK1, MMRN1, MRPL38, SLC22A23, TCTN3, TOX4, UBAC2, ZIC1, ZSCAN12
